lower jaw incisor enamel organ
Mus musculus, Alliance of Genome Resources curated wild-type expression

Identifier: EMAPA:18293
Parent terms: is a lower jaw tooth enamel organ; is a incisor enamel organ; part of lower jaw incisor epithelium
Aspect: anatomical structure

Genes expressed here (36):
- Satb2 (special AT-rich sequence binding protein 2): (TS27, immunohistochemistry) PMID:32873389
- Bcl11b (B cell leukemia/lymphoma 11B): (TS26, immunohistochemistry) PMID:22629441; (TS24, immunohistochemistry) PMID:22629441; 1 more
- Wnt10b (WNT family member 10B): (TS22, RNA in situ) PMID:9769173; (TS24, RNA in situ) PMID:19806668
- Traf2 (TNF receptor-associated factor 2): (TS23, RNA in situ) PMID:12711536; (TS22, RNA in situ) PMID:12711536
- Lamb3 (laminin, beta 3): (TS22, RNA in situ) PMID:10853832
- Reln (reelin): (TS26, RNA in situ) PMID:11472853; (TS25, RNA in situ) PMID:11472853
- Lama3 (laminin, alpha 3): (TS22, RNA in situ) PMID:10853832
- Fgfr2 (fibroblast growth factor receptor 2): (TS22, RNA in situ) PMID:8393815
- Traf4 (TNF receptor associated factor 4): (TS23, RNA in situ) PMID:12711536; (TS22, RNA in situ) PMID:12711536
- Shh (sonic hedgehog signaling molecule): (TS26, RNA in situ) PMID:29155305
- Wnt6 (WNT family member 6): (TS24, RNA in situ) PMID:19806668; (TS26, RNA in situ) PMID:19806668
- Pcp4 (Purkinje cell protein 4): (TS25, RNA in situ) PMID:12609609
- Wnt10a (WNT family member 10A): (TS26, RNA in situ) PMID:19806668; (TS24, RNA in situ) PMID:19806668; 1 more
- Dlx2 (distal-less homeobox 2): (TS25, immunohistochemistry) PMID:7554927
- Hey2 (hairy/enhancer-of-split related with YRPW motif 2): (TS26, RNA in situ) PMID:29155305
- Gnrh1 (gonadotropin releasing hormone 1): (TS23, immunohistochemistry) PMID:17948256; (TS22, RNA in situ) PMID:17948256
- Wnt7a (WNT family member 7A): (TS24, RNA in situ) PMID:19806668
- Dlx3 (distal-less homeobox 3): (TS24, RNA in situ) PMID:11180832
- Wnt4 (WNT family member 4): (TS26, RNA in situ) PMID:19806668; (TS24, RNA in situ) PMID:19806668
- Fgf4 (fibroblast growth factor 4): (TS22, RNA in situ) PMID:7848830
- Wnt3a (WNT family member 3A): (TS24, RNA in situ) PMID:19806668; (TS26, RNA in situ) PMID:19806668
- Sdc3 (syndecan 3): (TS23, immunohistochemistry) PMID:32220631; (TS22, immunohistochemistry) PMID:32220631
- Pcdhga12 (protocadherin gamma subfamily A, 12): (TS26, RNA in situ) PMID:11472853; (TS25, RNA in situ) PMID:11472853
- Traf3 (TNF receptor-associated factor 3): (TS23, RNA in situ) PMID:12711536; (TS22, RNA in situ) PMID:12711536
- Fam20c (FAM20C, golgi associated secretory pathway kinase): (TS28, RNA in situ) PMID:20644212; (TS28, immunohistochemistry) PMID:20644212
- Dspp (dentin sialophosphoprotein): (TS26, RNA in situ) PMID:19783797; (TS25, RNA in situ) PMID:9541234; 1 more
- Irx1 (Iroquois homeobox 1): (TS26, immunohistochemistry) PMID:28746823; (TS27, knock-in reporter) PMID:28746823
- Pitx2 (paired-like homeodomain transcription factor 2): (TS23, immunohistochemistry) PMID:10822271; (TS26, immunohistochemistry) PMID:10822271
- Acp5 (acid phosphatase 5, tartrate resistant): (TS26, RNA in situ) PMID:10853965; (TS26, immunohistochemistry) PMID:10853965
- Msx2 (msh homeobox 2): (TS24, RNA in situ) PMID:1358591; (TS26, RNA in situ) PMID:1358591
- Hey1 (hairy/enhancer-of-split related with YRPW motif 1): (TS27, RNA in situ) PMID:29155305; (TS26, RNA in situ) PMID:29155305
- Fxn (frataxin): (TS24, RNA in situ) PMID:9331900
- Dkk3 (dickkopf WNT signaling pathway inhibitor 3): (TS26, RNA in situ) PMID:19806668; (TS24, RNA in situ) PMID:19806668
- Axin2 (axin 2): (TS26, RNA in situ) PMID:19806668; (TS24, RNA in situ) PMID:19806668
- Sack1h (scaffolding CK1 anchoring protein H): (TS26, RNA in situ) PMID:19545854; (TS24, RNA in situ) PMID:19545854
- Sdc1 (syndecan 1): (TS22, RNA in situ) PMID:32220631; (TS23, RNA in situ) PMID:32220631
